Relations of Homo sapiens PFN1 in curated interaction databases, through Pathway Commons

PFN1 interacts with AAK1 (BioGRID) [PMID 34079125]; AAR2 (BioGRID) [PMID 28515276]; ABI1 (BioGRID) [PMID 35271311]; ABLIM1 (BioGRID) [PMID 34079125]; ACAA2 (BioGRID) [PMID 22939629]; ACE2 (BioGRID) [PMID 36057605]; ACOT7 (BioGRID) [PMID 35831314]; ACTA1 (IntAct/DIP/HPRD) [PMID 8413665, 9698363, 16531231, 17470807]; ACTA2 (BioGRID) [PMID 35271311]; ACTB (IntAct/DIP/BioGRID/HPRD) [PMID 10411937, 15556561, 19000816, 19338310, 26496610, 35271311]; ACTC1 (BioGRID) [PMID 30890647]; ACTG1 (BioGRID) [PMID 35271311, 35831314]; ACTR2 (BioGRID) [PMID 35271311]; ACYP2 (BioGRID) [PMID 33596420]; AFDN (BioGRID/HPRD) [PMID 10922060]; AFF4 (BioGRID) [PMID 33596420]; AGR2 (BioGRID) [PMID 30575818]; AHNAK2 (BioGRID) [PMID 34079125]; AKAP13 (BioGRID) [PMID 34079125]; AKAP9 (BioGRID) [PMID 34079125]; ALG13 (BioGRID) [PMID 34079125]; ALMS1 (BioGRID) [PMID 34079125]; ANK2 (BioGRID) [PMID 34079125]; ANKFY1 (BioGRID) [PMID 34079125]; ANKHD1 (BioGRID) [PMID 34079125].
PFN1 interacts with ANKRD26 (BioGRID) [PMID 34079125]; ANKRD28 (BioGRID) [PMID 34079125]; ANP32B (BioGRID) [PMID 24981860]; ANXA2 (BioGRID) [PMID 35831314]; ANXA5 (BioGRID) [PMID 24981860]; APBB1IP (BIND/HPRD) [PMID 15469846]; APC (BioGRID) [PMID 34079125]; AR (BioGRID) [PMID 35785414]; ARFGAP2 (BioGRID) [PMID 34079125]; ARFIP1 (BioGRID) [PMID 34079125]; ARHGAP11B (BioGRID) [PMID 32203420]; ARHGAP17 (BioGRID) [PMID 34079125]; ARHGAP21 (BioGRID) [PMID 34079125]; ARHGAP24 (IntAct/BioGRID) [PMID 32203420]; ARHGAP29 (BioGRID) [PMID 34079125]; ARHGAP35 (BioGRID) [PMID 34079125]; ARHGAP5 (BioGRID) [PMID 34079125]; ARHGEF1 (BioGRID) [PMID 32203420]; ARHGEF11 (BioGRID) [PMID 34079125]; ARHGEF12 (BioGRID) [PMID 34079125]; ARPC1B (BioGRID) [PMID 36380368]; ASB1 (BioGRID) [PMID 24337577]; ASB12 (BioGRID) [PMID 24337577]; ASB2 (BioGRID) [PMID 24337577]; ATF1 (BioGRID) [PMID 25192599].
PFN1 interacts with ATF2 (IntAct/BioGRID) [PMID 22304920]; ATG16L1 (BioGRID) [PMID 30196744]; ATG5 (BioGRID) [PMID 33024031]; ATP5IF1 (BioGRID) [PMID 24981860]; ATXN3 (BioGRID) [PMID 30455355]; BAG3 (BioGRID) [PMID 34079125]; BAIAP2 (BioGRID) [PMID 34079125]; BAIAP2L1 (BioGRID) [PMID 34079125]; BAP1 (BioGRID) [PMID 35446349]; BASP1 (BioGRID) [PMID 24981860]; BCAR1 (IntAct) [PMID 28007913]; BCR (BioGRID) [PMID 34079125]; BIRC3 (BioGRID) [PMID 30948266]; BIRC6 (BioGRID) [PMID 34079125]; BMI1 (IntAct) [PMID 34316702]; BOD1L1 (BioGRID) [PMID 33596420]; BPIFA3 (BioGRID) [PMID 35271311]; BRCA1 (BioGRID) [PMID 26831064]; BRK1 (BioGRID) [PMID 35271311]; BTF3 (BioGRID) [PMID 33644029]; C6orf132 (BioGRID) [PMID 34079125]; CALCOCO2 (BioGRID) [PMID 33545068]; CALM1 (BioGRID) [PMID 24981860]; CALM2 (BioGRID) [PMID 24981860]; CALM3 (BioGRID) [PMID 24981860].
PFN1 interacts with CALR (BioGRID) [PMID 24981860]; CAMK2D (BioGRID) [PMID 33596420]; CAMK2G (BioGRID) [PMID 33596420]; CAND1 (IntAct/BioGRID) [PMID 21145461]; CAP1 (BioGRID) [PMID 34079125]; CARMIL1 (BioGRID) [PMID 34079125]; CBL (BioGRID) [PMID 34079125]; CCDC6 (BioGRID) [PMID 34079125]; CCNF (BioGRID) [PMID 33729478, 36114006]; CCNT1 (BioGRID) [PMID 33596420]; CDC23 (BioGRID) [PMID 34079125]; CDC73 (BioGRID) [PMID 27462432]; CDH1 (BioGRID) [PMID 25468996]; CDK2 (BioGRID) [PMID 21319273]; CDK9 (BioGRID) [PMID 26209609, 33596420]; CEP131 (BioGRID) [PMID 34079125]; CEP152 (BioGRID) [PMID 34079125]; CEP192 (BioGRID) [PMID 34079125]; CEP350 (BioGRID) [PMID 34079125]; CEP44 (BioGRID) [PMID 34079125]; CEP97 (BioGRID) [PMID 34079125]; CFL1 (BioGRID) [PMID 26344197]; CFL2 (BioGRID) [PMID 35831314]; CFTR (IntAct/BioGRID) [PMID 26618866, 29924966, 36012204]; CHMP4C (BioGRID) [PMID 31586073].
PFN1 interacts with CKB (BioGRID) [PMID 24981860]; CLTC (BioGRID) [PMID 35831314]; CMA1 (HPRD) [PMID 11751973]; CNOT1 (BioGRID) [PMID 34079125]; COBLL1 (BioGRID) [PMID 34079125]; COG1 (BioGRID) [PMID 34079125]; COX15 (IntAct/BioGRID) [PMID 29128334]; CRMP1 (IntAct/BioGRID/HPRD) [PMID 16169070]; CRYBG3 (BioGRID) [PMID 34079125]; CTTNBP2NL (BioGRID) [PMID 34079125]; CUL3 (IntAct/BioGRID) [PMID 21145461, 35563538]; CUL7 (BioGRID) [PMID 24711643]; CYFIP1 (BioGRID) [PMID 34079125, 35271311]; CYLD (BioGRID) [PMID 31067453]; DAZAP1 (BioGRID) [PMID 26344197]; DBN1 (HPRD) [PMID 9473484]; DCP1B (BioGRID) [PMID 34079125]; DCPS (BioGRID) [PMID 29478914]; DDR1 (IntAct) [PMID 22057045]; DDRGK1 (BioGRID) [PMID 32807901]; DDX20 (BioGRID) [PMID 34079125]; DDX39B (BioGRID) [PMID 24981860]; DENND4C (BioGRID) [PMID 34079125]; DIAPH1 (BioGRID) [PMID 34079125]; DIAPH2 (BioGRID) [PMID 34079125, 35271311].
PFN1 interacts with DIAPH3 (BioGRID) [PMID 34079125]; DLD (IntAct/BioGRID) [PMID 29128334]; DLG5 (IntAct/BioGRID/HPRD) [PMID 16169070, 34079125]; DLST (IntAct/BioGRID) [PMID 29128334]; DNAAF2 (BioGRID) [PMID 34079125]; DNAJC13 (BioGRID) [PMID 34079125]; DNM1L (IntAct/BioGRID) [PMID 29128334]; DNM2 (HPRD) [PMID 12419186]; DNMBP (BioGRID) [PMID 34079125]; DOCK1 (BioGRID) [PMID 33596420, 34079125]; DOCK4 (BioGRID) [PMID 34079125]; DOCK7 (BioGRID) [PMID 34079125]; DOCK8 (IntAct/BioGRID) [PMID 32203420]; DOP1B (BioGRID) [PMID 34079125]; DTX2 (BioGRID) [PMID 35198878]; DYNC1LI1 (BioGRID) [PMID 34079125]; EEF1G (BioGRID) [PMID 33596420]; EEF2K (BioGRID) [PMID 34079125]; ELAVL1 (BioGRID) [PMID 19322201]; ELL (BioGRID) [PMID 33596420]; ELP1 (BioGRID) [PMID 34079125]; ENAH (BioGRID/HPRD) [PMID 9473484, 15556561, 34079125]; ENO1 (BioGRID) [PMID 24981860]; ERC1 (BioGRID) [PMID 34079125]; ERG28 (IntAct/BioGRID/HPRD) [PMID 16169070].
PFN1 interacts with ESR1 (IntAct/BioGRID) [PMID 23576398]; ESR2 (BioGRID) [PMID 29509190]; ESYT2 (BioGRID) [PMID 34079125]; EVL (BioGRID) [PMID 34079125, 35271311]; EYA1 (BioGRID) [PMID 28675297]; EZH2 (BioGRID) [PMID 36517590]; FABP5 (BioGRID) [PMID 24981860]; FAM135A (BioGRID) [PMID 34079125]; FANCD2 (BioGRID) [PMID 31180492]; FCHO2 (BioGRID) [PMID 34079125]; FDPS (BioGRID) [PMID 35271311]; FHOD1 (BioGRID) [PMID 34079125]; FKBP3 (BioGRID) [PMID 24981860]; FLII (BioGRID) [PMID 34079125]; FMN2 (BioGRID) [PMID 34079125, 35271311]; FMNL1 (BioGRID/HPRD) [PMID 10958683]; FMNL2 (BioGRID) [PMID 35271311]; FN1 (BioGRID) [PMID 19738201]; FOLR1 (BioGRID) [PMID 34185411]; FUS (BioGRID) [PMID 25192599]; FZR1 (BioGRID) [PMID 33306668]; GABARAP (IntAct) [PMID 20562859]; GABARAPL1 (IntAct) [PMID 20562859]; GABARAPL2 (IntAct) [PMID 20562859]; GCC2 (BioGRID) [PMID 34079125].
PFN1 interacts with GGA3 (BioGRID) [PMID 34079125]; GIPC1 (BioGRID) [PMID 34079125]; GIT2 (BioGRID) [PMID 34079125]; GJD3 (BioGRID) [PMID 34079125]; GOLGA2 (BioGRID) [PMID 34079125]; GOLGA3 (BioGRID) [PMID 34079125]; GOLGA4 (BioGRID) [PMID 34079125]; GOLGB1 (BioGRID) [PMID 34079125]; GPHN (BioGRID/HPRD) [PMID 9473484, 34079125]; GSK3B (IntAct/BioGRID) [PMID 30824926]; GSN (IntAct) [PMID 17470807]; H1-2 (BioGRID) [PMID 33596420]; H1-3 (BioGRID) [PMID 33596420]; H1-4 (BioGRID) [PMID 33596420]; HAGH (BioGRID) [PMID 35831314]; HDAC6 (BioGRID) [PMID 35676659]; HECTD1 (BioGRID) [PMID 34079125]; HEXIM1 (BioGRID) [PMID 29845934]; HMGN1 (BioGRID) [PMID 24981860]; HNRNPA1 (BioGRID) [PMID 24981860, 25324306]; HP1BP3 (BioGRID) [PMID 33596420]; HSD17B1 (BioGRID) [PMID 33961781]; HSPA8 (BioGRID) [PMID 32687490, 35831314]; HSPE1 (BioGRID) [PMID 24981860]; HTT (BioGRID) [PMID 34079125].
PFN1 interacts with HYOU1 (HPRD) [PMID 14592989]; IFT74 (BioGRID) [PMID 34079125]; INF2 (BioGRID) [PMID 34079125]; INPP5F (BioGRID) [PMID 34079125]; INPPL1 (BioGRID) [PMID 34079125, 35271311]; IRF2 (IntAct/BioGRID) [PMID 30833792]; ISG15 (BioGRID) [PMID 16009940, 34599178]; ITGA4 (BioGRID) [PMID 22623428]; ITSN1 (BioGRID) [PMID 34079125]; JMY (BioGRID) [PMID 34079125]; JUN (IntAct) [PMID 25609649]; KATNIP (IntAct) [PMID 26714646]; KIAA1217 (BioGRID) [PMID 34079125]; KIAA1671 (BioGRID) [PMID 34079125]; KIDINS220 (BioGRID) [PMID 34079125]; KIF11 (BioGRID) [PMID 34079125]; KIF13A (BioGRID) [PMID 34079125]; KIF14 (BioGRID) [PMID 34079125]; KIF15 (BioGRID) [PMID 34079125]; KIF7 (BioGRID) [PMID 34079125]; KNTC1 (BioGRID) [PMID 34079125]; KPNA4 (IntAct) [PMID 22810585]; KRT17 (BioGRID) [PMID 29859926]; KTN1 (BioGRID) [PMID 34079125]; L1TD1 (IntAct) [PMID 25702638].
PFN1 interacts with LARP7 (BioGRID) [PMID 26725010]; LASP1 (BioGRID) [PMID 34079125]; LGALS9 (BioGRID) [PMID 31995728]; LIG4 (BioGRID) [PMID 22990118]; LIMCH1 (BioGRID) [PMID 34079125]; LOXL2 (BioGRID) [PMID 31409639]; LPP (BioGRID) [PMID 34079125]; LRIF1 (BioGRID/HPRD) [PMID 16169070]; LRRK2 (IntAct) [PMID 31046837]; MACF1 (BioGRID) [PMID 34079125]; MAP1A (BioGRID) [PMID 34079125]; MAP1LC3B (IntAct) [PMID 20562859]; MAP2K2 (IntAct/BioGRID) [PMID 32707033]; MAP9 (BioGRID) [PMID 34079125]; MAPK13 (IntAct) [PMID 19135240]; MAPK3 (IntAct/BioGRID) [PMID 26496610]; MAPT (IntAct) [PMID 35063084]; MARCKS (BioGRID) [PMID 24981860]; MAX (BIND) [PMID 12808131]; MCM2 (BioGRID) [PMID 25963833]; MDH2 (BioGRID) [PMID 24981860]; MICAL3 (BioGRID) [PMID 34079125]; MIF (BioGRID) [PMID 24981860]; MLLT1 (BioGRID) [PMID 33596420]; MLLT10 (IntAct/BioGRID) [PMID 24981860].
PFN1 interacts with MON2 (BioGRID) [PMID 34079125]; MPRIP (BioGRID) [PMID 34079125]; MRPL53 (BioGRID) [PMID 22939629]; MRTFA (BioGRID) [PMID 34079125]; MT2A (BioGRID) [PMID 35831314]; MTCL2 (BioGRID) [PMID 34079125]; MTFR1 (BioGRID) [PMID 35271311]; MTR (BioGRID) [PMID 34079125]; MTSS2 (BioGRID) [PMID 34079125]; MYC (BIND/BioGRID) [PMID 12808131, 29467282, 35013218, 36424410]; MYDGF (BioGRID) [PMID 35831314]; MYH9 (BioGRID) [PMID 33596420]; MYO5A (BioGRID) [PMID 34079125]; MYO5C (BioGRID) [PMID 34079125]; MYO9A (BioGRID) [PMID 34079125]; MYO9B (BioGRID) [PMID 34079125]; MYPOP (HPRD) [PMID 15615774]; N4BP2 (BioGRID) [PMID 34079125]; NAA40 (BioGRID) [PMID 33916271]; NAA80 (BioGRID) [PMID 33961781]; NACC1 (BioGRID) [PMID 33596420]; NAV1 (BioGRID) [PMID 34079125]; NBAS (BioGRID) [PMID 34079125]; NBEA (BioGRID) [PMID 34079125]; NBN (BioGRID) [PMID 33596420].
PFN1 interacts with NCK1 (BioGRID) [PMID 9694849]; NCK2 (BioGRID) [PMID 34079125]; NCL (BioGRID) [PMID 33596420]; NDN (IntAct/BioGRID) [PMID 32529326]; NEDD4 (IntAct/BioGRID) [PMID 24981860]; NEK1 (BioGRID) [PMID 34079125]; NF1 (BioGRID) [PMID 34079125]; NHERF2 (BioGRID) [PMID 33596420]; NHLRC2 (BioGRID) [PMID 31594818]; NHSL1 (BioGRID) [PMID 34079125, 35271311]; NHSL3 (BioGRID) [PMID 35271311]; NONO (BioGRID) [PMID 33596420]; NPM1 (BioGRID) [PMID 33596420]; NR2C2 (BioGRID) [PMID 30463901]; NTRK1 (BioGRID) [PMID 25921289]; NUMBL (BioGRID) [PMID 34079125]; NUP62 (BioGRID) [PMID 34079125]; OARD1 (BioGRID) [PMID 33596420]; OBSL1 (BioGRID) [PMID 24711643]; OCRL (BioGRID) [PMID 32203420, 34079125]; OTUB1 (IntAct) [PMID 26752685]; PALLD (BioGRID) [PMID 34079125]; PALM2AKAP2 (BioGRID) [PMID 34079125]; PARK7 (BioGRID) [PMID 24981860]; PARP1 (BioGRID) [PMID 35013556].
PFN1 interacts with PATL1 (BioGRID) [PMID 34079125]; PCNT (BioGRID) [PMID 34079125]; PDIA3 (BioGRID) [PMID 24981860]; PDIA4 (BioGRID) [PMID 24981860]; PDLIM5 (BioGRID) [PMID 33596420]; PEA15 (BIND); PEAK1 (BioGRID) [PMID 34079125]; PEBP1 (BioGRID) [PMID 24981860]; PGAM1 (BioGRID) [PMID 24981860]; PGK1 (BioGRID) [PMID 24981860]; PHKA1 (BioGRID) [PMID 34079125]; PHLPP1 (BioGRID) [PMID 33397691]; PHOSPHO1 (IntAct/BioGRID) [PMID 28330616]; PIH1D1 (BioGRID) [PMID 28515276]; PIK3C2A (BioGRID) [PMID 35271311]; PIK3R1 (HPRD) [PMID 9801792]; PINK1 (BioGRID) [PMID 31300519]; PIR (BioGRID) [PMID 35831314]; PLEKHA4 (BioGRID) [PMID 31091453]; PLEKHA5 (BioGRID) [PMID 34079125]; PPIB (BioGRID) [PMID 24981860]; PPP2R5D (BioGRID) [PMID 34079125]; PPP6R2 (BioGRID) [PMID 34079125]; PRDX3 (BioGRID) [PMID 24981860]; PRKAA1 (BioGRID) [PMID 35532157].
PFN1 interacts with PRKAR2A (BioGRID) [PMID 34079125]; PRKCSH (BioGRID) [PMID 24981860]; PRKCZ (IntAct/BioGRID) [PMID 32707033]; PRKN (IntAct/BioGRID) [PMID 25959826, 32929329, 35256949, 35987950]; PTEN (BioGRID) [PMID 26787927]; PTMA (BioGRID) [PMID 24981860]; PTMS (BioGRID) [PMID 24981860]; QARS1 (BioGRID) [PMID 34079125]; R3HCC1L (BioGRID) [PMID 34079125]; RABEP1 (BioGRID) [PMID 34079125]; RABGAP1 (BioGRID) [PMID 34079125]; RABGAP1L (BioGRID) [PMID 34079125]; RAC3 (BioGRID) [PMID 31871319]; RAD51 (IntAct/BioGRID) [PMID 19338310]; RAD52 (IntAct/BioGRID) [PMID 19338310]; RAF1 (BioGRID) [PMID 36244648]; RALGAPB (BioGRID) [PMID 34079125]; RANBP9 (BioGRID) [PMID 34079125, 35833506]; RAP1A (BioGRID) [PMID 35831314]; RAPGEF6 (BioGRID) [PMID 34079125]; RAPH1 (BioGRID) [PMID 34079125, 35271311]; RARA (BioGRID) [PMID 33596420]; RASSF5 (BioGRID) [PMID 34079125]; RBM11 (BioGRID) [PMID 34079125]; RBM15 (BioGRID) [PMID 34079125].
PFN1 interacts with RBM39 (BioGRID) [PMID 28302793]; RBP1 (BioGRID) [PMID 33596420]; RDX (BioGRID) [PMID 34079125]; RECQL4 (BioGRID) [PMID 29229926]; RHOA (BioGRID) [PMID 31871319]; RHOB (BioGRID) [PMID 31871319]; RHOC (IntAct/BioGRID) [PMID 9214622, 31871319]; RHOQ (BioGRID/HPRD) [PMID 10445846]; RIF1 (IntAct) [PMID 16169070]; RNF123 (BioGRID) [PMID 29676528]; RPAP2 (BioGRID) [PMID 34079125]; RPL28 (BioGRID) [PMID 33596420]; RPRD1B (BioGRID) [PMID 24981860]; RPS27A (DIP) [PMID 22801503]; RPS4X (BioGRID) [PMID 35271311]; RTCB (BioGRID) [PMID 33596420]; RTN3 (BioGRID) [PMID 34079125]; RUFY1 (BioGRID) [PMID 34079125]; SCIN (BioGRID) [PMID 34079125]; SCYL2 (BioGRID) [PMID 34079125]; SDHA (BioGRID) [PMID 33596420]; SEC16A (BioGRID) [PMID 34079125]; SEC24B (BioGRID) [PMID 33596420]; SEC61A1 (BioGRID) [PMID 35271311]; SEPTIN9 (BioGRID) [PMID 33596420].
PFN1 interacts with SERBP1 (BioGRID) [PMID 33596420]; SET (BioGRID) [PMID 22939629, 24981860]; SFPQ (BioGRID) [PMID 33596420]; SH3BGRL (BioGRID) [PMID 34331014]; SH3D19 (BioGRID) [PMID 34079125]; SHTN1 (BioGRID) [PMID 34079125]; SIPA1L2 (BioGRID) [PMID 34079125]; SIRPA (BioGRID) [PMID 19299420]; SLAIN2 (BioGRID) [PMID 34079125]; SLC33A1 (IntAct/BioGRID) [PMID 26496610]; SLMAP (BioGRID) [PMID 34079125]; SMG7 (BioGRID) [PMID 34079125]; SNX6 (BioGRID) [PMID 34079125]; SNX9 (BioGRID) [PMID 34079125]; SOAT1 (IntAct/BioGRID) [PMID 29128334]; SOCS1 (BioGRID) [PMID 29991678]; SOD1 (IntAct/BioGRID) [PMID 24981860, 29128334]; SOWAHC (BioGRID) [PMID 35271311]; SPAG5 (BioGRID) [PMID 34079125]; SPOP (BioGRID) [PMID 32905556]; SPR (BioGRID) [PMID 35831314]; SPTAN1 (BioGRID) [PMID 34079125]; SPTBN1 (BioGRID) [PMID 33596420, 34079125]; SRGAP2 (BioGRID) [PMID 34079125]; SRPK1 (IntAct/BioGRID) [PMID 23602568].
PFN1 interacts with SRPK2 (BioGRID) [PMID 34079125]; SRPRB (BioGRID) [PMID 22939629]; STAT2 (BioGRID) [PMID 34079125]; STMN1 (BioGRID) [PMID 24981860]; STRN3 (BioGRID) [PMID 34079125]; STUB1 (BioGRID) [PMID 24661873, 34331014]; STX5 (BioGRID) [PMID 34079125]; SUMO2 (BioGRID) [PMID 24981860]; SYNE1 (BioGRID) [PMID 34079125]; SYNE2 (BioGRID) [PMID 34079125]; SYNJ1 (BioGRID) [PMID 34079125]; SYNJ2 (BioGRID) [PMID 34079125]; SYNRG (BioGRID) [PMID 34079125]; TAF1 (BIND) [PMID 12808131]; TAGLN (IntAct) [PMID 32774160]; TANC1 (BioGRID) [PMID 34079125]; TARS1 (BioGRID) [PMID 34079125]; TBC1D2B (BioGRID) [PMID 34079125]; TDRD3 (BioGRID) [PMID 34079125]; TEX2 (BioGRID) [PMID 34079125]; THADA (BioGRID) [PMID 34079125]; THOC1 (BioGRID) [PMID 33596420]; TJP1 (BioGRID) [PMID 34079125]; TJP2 (BioGRID) [PMID 34079125]; TKT (BioGRID) [PMID 24981860].
PFN1 interacts with TLE1 (IntAct/BioGRID/HPRD) [PMID 16169070]; TMF1 (BioGRID) [PMID 34079125]; TMSB10 (BioGRID) [PMID 26344197]; TNIP2 (BioGRID) [PMID 27609421]; TNKS1BP1 (BioGRID) [PMID 34079125]; TOLLIP (BioGRID) [PMID 33545068]; TOP1 (BioGRID) [PMID 33596420]; TP53BP1 (BioGRID) [PMID 33596420]; TPI1 (BioGRID) [PMID 24981860, 35831314]; TPR (BioGRID) [PMID 33596420]; TRAF6 (BioGRID) [PMID 28024152]; TRIM15 (BioGRID) [PMID 25450970]; TRIM23 (BioGRID) [PMID 35844135]; TRIM24 (IntAct/BioGRID) [PMID 24981860]; TRIM25 (IntAct/BioGRID) [PMID 22810585, 29117863]; TRIM37 (BioGRID) [PMID 33194618]; TRIM67 (BioGRID) [PMID 36215168]; TRIO (BioGRID) [PMID 34079125]; TRIP11 (BioGRID) [PMID 34079125]; TRIP6 (BioGRID) [PMID 33596420]; TSC1 (BioGRID) [PMID 34079125]; TTF2 (BioGRID) [PMID 34079125]; U2AF1 (BioGRID) [PMID 33596420]; U2AF1L4 (BioGRID) [PMID 33596420]; UBA52 (DIP) [PMID 22801503].
PFN1 interacts with UBB (DIP/BioGRID) [PMID 22801503, 24981860]; UBC (IntAct/DIP) [PMID 22801503]; UBE2A (BioGRID) [PMID 28031328]; UBE2M (BioGRID) [PMID 28581483]; UCHL5 (BioGRID) [PMID 21800051]; UNC119 (IntAct/BioGRID/HPRD) [PMID 16169070]; UPF1 (BioGRID) [PMID 34079125]; UPF3B (BioGRID) [PMID 34079125]; USP14 (BioGRID) [PMID 36160709]; USP48 (BioGRID) [PMID 33596420]; VASP (IntAct/DIP/BioGRID/HPRD) [PMID 10882740, 18689676, 32814053, 34079125, 35271311]; VCAM1 (IntAct/BioGRID) [PMID 19738201, 22623428]; VCL (BIND/BioGRID) [PMID 15163412, 34079125]; VCP (BioGRID) [PMID 35562734, 35831314]; VCPIP1 (BioGRID) [PMID 34079125]; VDAC1 (IntAct/BioGRID) [PMID 29128334]; VIPR1 (BioGRID) [PMID 10867004]; VIRMA (BioGRID) [PMID 29507755]; VPS13C (BioGRID) [PMID 34079125]; WASF1 (IntAct/BioGRID/HPRD) [PMID 9843499, 35271311]; WASF2 (BioGRID) [PMID 34079125, 35271311]; WASL (BioGRID/HPRD) [PMID 9822597, 10867004, 35271311]; WDR44 (BioGRID) [PMID 34079125]; WDR62 (BioGRID) [PMID 34079125]; WIPF2 (HPRD) [PMID 12213210].
PFN1 interacts with WIPF3 (BioGRID) [PMID 34079125]; WNK1 (BioGRID) [PMID 34079125]; XPO6 (BioGRID) [PMID 14592989]; YBX1 (BioGRID) [PMID 33596420]; YWHAQ (BioGRID) [PMID 15161933]; YWHAZ (IntAct) [PMID 15161933]; ZC3H18 (BioGRID) [PMID 29298432]; ZFP36L2 (BioGRID) [PMID 29449217]; ZMYM4 (BioGRID) [PMID 33596420]; ZNF16 (IntAct) [PMID 21874239]; ZNF585A (BioGRID) [PMID 26496610]; ZRANB1 (BioGRID) [PMID 35944360].
PFN1 is in a complex with ACTG1 (CORUM) [PMID 9463375]; APBB1IP (CORUM) [PMID 15469846]; CLTC (CORUM) [PMID 9463375]; HSPA8 (CORUM) [PMID 9463375]; RAP1A (CORUM) [PMID 15469846]; TUBB2B (CORUM) [PMID 9463375]; VCP (CORUM) [PMID 9463375].